Organism: Mus musculus
Source: miEAA, GO Annotations mature

microRNAs (1):
- mmu-miR-1a-3p

microRNA set: positive regulation of cardiac vascular smooth muscle cell differentiation (GO:2000724)
